Phenotype: increased amacrine cell number
Species: Mus musculus
Database: Mouse Genome Informatics, Mammalian Phenotype annotations of single-gene genotypes
Description: increase in the number of one of the three types of interneurons found in the inner nuclear layer of the mature retina
Identifier: MP:0008105
Parent terms: is a increased sensory neuron number; is a abnormal amacrine cell number

Genes whose perturbation gives this phenotype (6):
- Cdkn1b (cyclin dependent kinase inhibitor 1B): Cdkn1b<tm1Kin>/Cdkn1b<tm1Kin> PMID:8646779
- Atoh7 (atonal bHLH transcription factor 7): Atoh7<tm1Gan>/Atoh7<tm1Gan> PMID:17092954; Atoh7<tm1Gan>/Atoh7<tm1Gan> PMID:11156601
- Epor (erythropoietin receptor): Epor<tm1.2Jtp>/Epor<tm1.2Jtp> PMID:32093902
- Pou4f2 (POU domain, class 4, transcription factor 2): Pou4f2<tm3Whk>/Pou4f2<tm3Whk> PMID:11807038
- Dscaml1 (DS cell adhesion molecule like 1): Dscaml1<Gt(CC0772)Wtsi>/Dscaml1<Gt(CC0772)Wtsi> PMID:19945391
- Barhl2 (BarH like homeobox 2): Barhl2<tm1Gan>/Barhl2<tm1Gan> PMID:19339595
